Organism: Schizosaccharomyces pombe
Source: PomBase single-locus phenotype annotations

Genes whose perturbation gives this phenotype (1):
- cdc11 (SIN component scaffold protein cdc11): cdc11-119 (unknown, Not assayed or wild type, microscopy) PMID:20967237

Phenotype: centromere clustering at nuclear periphery during nuclear division in absence of mitotic spindle
A cellular process phenotype in which centromeres and kinetochores remain associated with the spindle pole body during nuclear division in a that does not form a mitotic spindle or undergo cytokinesis.
Identifier: FYPO:0007862
Synonyms: centromere clustering at nuclear periphery during nuclear division in absence of mitotic spindle during vegetative growth; centromere clustering at nuclear periphery during nuclear fission; chromosome SPB attachment during nuclear fission
Parent terms: is a abnormal cell cycle process; part of nuclear division in absence of mitotic spindle
